GO term: phosphatidylinositol N-acetylglucosaminyltransferase activity
Species: Bos taurus
Database: Gene Ontology annotations
Description: Catalysis of the reaction: UDP-N-acetyl-D-glucosamine + phosphatidylinositol = UDP + N-acetyl-D-glucosaminylphosphatidylinositol.
Identifier: GO:0017176
Parent terms: is a acetylglucosaminyltransferase activity
Aspect: molecular function
Evidence codes: IEA electronic annotation

Genes annotated directly (3):
- A0A3Q1MBJ2: enables, IEA
- E1B8W6: enables, IEA
- PIGA (phosphatidylinositol glycan anchor biosynthesis class A): enables, IEA
